GO term: proton export across plasma membrane
Species: Pseudomonas aeruginosa PAO1
Database: Gene Ontology annotations
Description: The directed movement of hydrogen ions (protons) from inside a cell, across the plasma membrane and into the extracellular region.
Identifier: GO:0120029
Synonyms: hydrogen ion export across plasma membrane
Parent terms: is a export across plasma membrane; is a proton transmembrane transport
Aspect: biological process
Evidence codes: IBA biological aspect of ancestor

Genes annotated directly (1):
- pntB (pyridine nucleotide transhydrogenase subunit beta): involved in, IBA
